Organism: Mus musculus
Source: singleCellBase
Tissue: Gastruloids

Markers, PMID 32076263 (4):
- Ephx2 (epoxide hydrolase 2, cytoplasmic)
- Mt1 (metallothionein 1)
- Pou5f1 (POU domain, class 5, transcription factor 1)
- Utf1 (undifferentiated embryonic cell transcription factor 1)

Cell type: Ectoderm cells, Gastruloids
Subtypes: Primordial-germ-cell-like or extra-embryonic ectoderm
Papers: Single-cell and spatial transcriptomics reveal somitogenesis in gastruloids
